Gene set: PMC6330361-mmc3.xlsx-Th17 Vs Thp Unique Down At 72h-Proteins Detected As Differentially Expressed Between Th17 And Thp And Down-Regulated In Th17 When Compared To Thp At 72H Not Detected In 24H
Species: Homo sapiens
Database: Enrichr library Rummagene signatures
Study: PMC6330361
Set type: gene sets mined from supplementary tables of open-access papers
Resource: https://rummagene.com/

Labelled down (644):
ABAT, ACAA2, ACADM, ACADSB, ACADVL, ACO2, ACOT13, ACTA1, AGK, AGMAT, AGO2, AGO3, AGPAT3, AGPAT5, AIFM1, AK2, ALDH3A2, ALDH4A1, ALDH5A1, ALG11, ALG3, ALG6, ALLC, ALOX5AP, AMPD2,
ANK3, ANO6, ANPEP, AP4S1, APEX1, APMAP, APOOL, ARB2A, ARHGAP17, ARID1B, ARID2, ARID4A, ARID5B, ARIH1, ARL6IP5, ARMC10, ARMC8, ATAD2B, ATE1, ATL3, ATP5F1A, ATP5F1C, ATP5F1D, ATP5ME, ATP5MF,
ATP5MG, ATP5MGL, ATP5MJ, ATP5MK, ATP5PB, ATP5PD, ATP5PF, ATP5PO, ATRX, AUH, BCAP31, BCAT2, BCKDHA, BCL11B, BCL2, BCL2L13, BCL7C, BDH1, BHLHA15, BLOC1S1, BLOC1S4, BLVRA, BRD1, BRD4, BRD7,
BRPF1, BTF3L4, BUD31, C2, CA2, CARMIL2, CBFB, CBR4, CBX1, CBX4, CCAR2, CCDC154, CCDC93, CD2AP, CD320, CD47, CD7, CD99, CDIPT, CDKN2AIP, CDS2, CELF2, CENPB, CENPC, CENPV,
CEP290, CEP57, CETN2, CFAP20, CHD3, CHD5, CHMP6, CHURC1, CISD1, CISD3, CLN6, CNBP, CNPY3, CNST, CNTROB, COA6, COQ3, COQ8A, COQ9, COX4I1, COX6A1, COX6C, COX7A2L, COXFA4, CPNE1,
CPNE3, CPT1A, CREB1, CREBBP, CRTAP, CTBP1, CTCF, CXXC1, CYB5R1, CYBC1, CYC1, CYP20A1, DDX17, DDX23, DEK, DENND4B, DGAT1, DGLUCY, DGUOK, DHRS7, DIABLO, DIDO1, DLST, DNPEP, DPP7,
DSP, DTNBP1, DUSP11, ECH1, ECHDC1, ECHS1, ECI1, EEIG1, EFR3A, EHMT1, EHMT2, ELMO1, ELMOD2, EPS15L1, ERH, ESYT1, ESYT2, ETFA, ETHE1, EWSR1, FAHD1, FAM32A, FBH1, FBL, FDXR,
FIS1, FLII, FOSL1, FOXK1, FOXP1, FTL, FXN, FYN, GAK, GANAB, GATD3, GCA, GCDH, GDPGP1, GFER, GIT1, GLYR1, GMEB1, GNAS, GNB1, GNG2, GNG8, GPX7, GSTM3, GUSB,
H2AX, H3C13, H3C14, H3C15, H6PD, HADH, HADHA, HADHB, HDAC1, HDGFL2, HDHD5, HECTD3, HEXA, HIBCH, HINT2, HK1, HLA-DRA, HMG20A, HMGA1, HMGN1, HNRNPA2B1, HNRNPA3, HNRNPD, HNRNPR, HNRNPUL2,
HOOK1, HSD17B10, HSDL1, HSPA2, HSPB1, IARS2, IBA57, IDH3G, IKZF1, IKZF2, IL7R, IRF2, ISOC2, ITGB2, ITPR1, ITPR2, ITPRIP, IVD, KAT6A, KAT7, KDM3B, KDM6B, KGD4, KRAS, KRT2,
LACTB, LANCL2, LBR, LCP2, LEMD2, LIPA, LMAN2, LMNB1, LMNB2, LRRFIP1, LSM6, LYRM4, LYSMD2, MACROH2A1, MACROH2A2, MAGOH, MAN1C1, MAPK13, MARK2, MAVS, MAZ, MBD1, MCCC1, MCCC2, MCUB,
MEN1, METTL18, MFN2, MIMS1, MIOS, MIPEP, MIS12, MIS18A, MITD1, MMAA, MOB4, MOCS3, MOGS, MORC2, MORC3, MPRIP, MPV17, MSI2, MSL1, MSN, MT-ATP8, MT-CO1, MT-CO3, MT-CYB, MT-ND1,
MT-ND4, MT-ND5, MTCH2, MTERF1, MTHFS, MTMR1, MTMR9, MVB12A, MYH14, MYO18B, NAA16, NADK2, NCBP3, NCOA5, NCOR1, NDUFA10, NDUFA11, NDUFA12, NDUFA13, NDUFA2, NDUFA3, NDUFA5, NDUFA6, NDUFA7, NDUFA8,
NDUFA9, NDUFAF3, NDUFAF4, NDUFB1, NDUFB10, NDUFB11, NDUFB3, NDUFB4, NDUFB5, NDUFB7, NDUFB8, NDUFB9, NDUFS1, NDUFS2, NDUFS3, NDUFS5, NDUFS7, NDUFS8, NDUFV1, NDUFV2, NEB, NFXL1, NHEJ1, NIN, NIPBL,
NKIRAS2, NLRC3, NLRX1, NME3, NNT, NOP10, NOP56, NOP58, NRM, NSD3, NTHL1, NUDT19, NUFIP1, NUMA1, OCIAD2, ODF2, OPA3, OSGEP, OVCA2, OXSM, PARS2, PBRM1, PCBP3, PCCA, PCCB,
PCNT, PCYOX1, PCYOX1L, PDCD6, PDHA1, PDHB, PDK1, PDPR, PDS5B, PEF1, PGK2, PGRMC2, PHC2, PHC3, PHF14, PHF23, PIGK, PIGS, PIGT, PIP4K2B, PITHD1, PITPNC1, PITPNM1, PITRM1, PLEKHF2,
PLGRKT, POGLUT1, POLG, POLR2I, PPA2, PPP1R12C, PPP2R5E, PPTC7, PPWD1, PRAF2, PRAG1, PRCC, PRKAR1B, PRKAR2A, PRKCD, PRKCSH, PRKDC, PRP4K, PRR12, PSIP1, PTBP3, PTGES2, PTGR3, PTPN12, PTPN6,
PTPRC, PURB, QDPR, RAB43, RAB5C, RAB8B, RAD50, RAD9A, RALGAPA2, RALGAPB, RALY, RANBP10, RAPGEF1, RASSF3, RASSF5, RBBP5, RBCK1, RBMX, RCAN3, RCOR3, RDH13, RDH14, RFX1, RHOF, RIPK1,
RMND1, RNF113A, RNF13, RNF7, RORC, RPP25, RPS6KA4, RSBN1, RTCB, RUFY1, RUNX1, RUSF1, SACM1L, SAP130, SARNP, SARS2, SART3, SATB1, SCAMP2, SDHA, SDHB, SDHC, SDHD, SDR39U1, SEC11A,
SEC22B, SEC23A, SELENOF, SELENOS, SERPING1, SETD1A, SETMAR, SFXN2, SHPK, SIKE1, SIRT3, SIRT5, SLC25A11, SLC25A12, SLC25A20, SLC25A46, SLC7A6, SLMAP, SMAD2, SMAD3, SMAD4, SMARCC2, SMARCD2, SMARCE1, SMCHD1,
SNF8, SNU13, SOD2, SP1, SP2, SP3, SPCS2, SPRYD4, SPTBN4, SRPK2, SRSF1, SRSF3, SSBP1, STAG1, STAG2, STAT5A, STIM1, STRIP1, STRN, SUCLA2, SUCLG1, SUCLG2, SUDS3, SUMO2, SUMO3,
SURF2, SVIL, SYNJ2, SYNJ2BP, SYPL1, TAF15, TAF2, TAF4, TAF5, TAF6, TAF7, TARDBP, TATDN3, TBC1D10A, TBC1D13, TBC1D17, TBC1D9B, TBCB, TDG, TERF2, TEX30, TFAM, TFAP4, TGFBR2, THAP11,
THEM6, THNSL1, THOC7, TIMM10, TIMM10B, TIMM8A, TIMM9, TMBIM1, TMED2, TMED5, TMEM11, TMEM205, TMEM245, TMEM256, TMEM43, TMEM65, TMPO, TMPPE, TMX3, TMX4, TNFSF10, TOMM40L, TOP2B, TOR1AIP1, TP53RK,
TRAM1, TRAPPC1, TRAPPC10, TRAPPC2L, TRAPPC4, TRIM24, TRIM28, TSC22D3, TSEN2, TSPAN14, TTC19, TTR, TXNRD2, TYK2, UBE2F, UBE2G1, UBL5, UBR1, UBTF, UBXN6, UGGT1, UNC13D, UQCR10, UQCRB, UQCRC1,
UQCRC2, UQCRH, UQCRHL, UQCRQ, USF2, USP1, USP24, USP5, UTP23, UXS1, VAMP2, VCPIP1, VEZF1, VIM, VPS18, VPS25, VPS36, VPS4A, VPS51, VPS52, VRK3, VTI1B, WDR5, WDR82, WNK1,
XIRP1, XPC, XRCC5, XRCC6, YLPM1, YY1, YY2, ZC3H4, ZFAND1, ZGPAT, ZMYND11, ZMYND8, ZNF148, ZNF24, ZNF384, ZNF428, ZNF462, ZNF740, ZNF787
